# PMC5987482-12864 2018 4810 MOESM6 ESM.xlsx-comb NonRisk up-Unnamed 18

Organism: Homo sapiens
Source: Enrichr library Rummagene signatures
Set type: gene sets mined from supplementary tables of open-access papers
Resource: https://rummagene.com/

Labelled up (31):
- PPP2R2B (protein phosphatase 2 regulatory subunit Bbeta)
- PPP2R5B (protein phosphatase 2 regulatory subunit B'beta)
- PABPC3 (poly(A) binding protein cytoplasmic 3)
- CASC3 (CASC3 exon junction complex subunit)
- ACIN1 (apoptotic chromatin condensation inducer 1)
- PPP1CB (protein phosphatase 1 catalytic subunit beta)
- PNN (pinin, desmosome associated protein)
- CPSF4 (cleavage and polyadenylation specific factor 4)
- PPP2R5A (protein phosphatase 2 regulatory subunit B'alpha)
- PPP2R3C (protein phosphatase 2 regulatory subunit B''gamma)
- CPSF3 (cleavage and polyadenylation specific factor 3)
- NCBP2L (nuclear cap binding protein subunit 2 like)
- BCL2L2 (BCL2 like 2)
- SMG5 (SMG5 nonsense mediated mRNA decay factor)
- ETF1 (eukaryotic translation termination factor 1)
- CPSF7 (cleavage and polyadenylation specific factor 7)
- MSI2 (musashi RNA binding protein 2)
- DAZAP1 (DAZ associated protein 1)
- NCBP2 (nuclear cap binding protein subunit 2)
- PAPOLB (poly(A) polymerase beta)
- GSPT2 (G1 to S phase transition 2)
- PAPOLA (poly(A) polymerase alpha)
- PABPC1 (poly(A) binding protein cytoplasmic 1)
- PPP2R5E (protein phosphatase 2 regulatory subunit B'epsilon)
- PABPN1 (poly(A) binding protein nuclear 1)
- PPP2R5C (protein phosphatase 2 regulatory subunit B'gamma)
- NXF1 (nuclear RNA export factor 1)
- ALYREF (Aly/REF export factor)
- CPSF2 (cleavage and polyadenylation specific factor 2)
- PABPC4L (poly(A) binding protein cytoplasmic 4 like)
- PCF11 (PCF11 cleavage and polyadenylation factor subunit)

Study: PMC5987482
